# MINOS1

Organism: Homo sapiens
Source: Harmonizome dataset Pathway Commons Protein-Protein Interactions
Set type: interacting protein
Association: protein-protein associations from low-throughput or high-throughput protein-protein interaction data
Measurement: association by data aggregation

mitochondrial inner membrane organizing system 1.  (NCBI Entrez Gene Database, 440574)

Genes (21):
- ACOT9 (acyl-CoA thioesterase 9)
- ACSL4 (acyl-CoA synthetase long chain family member 4)
- C1QBP (complement C1q binding protein)
- CHCHD3 (coiled-coil-helix-coiled-coil-helix domain containing 3)
- DNAJC11 (DnaJ heat shock protein family (Hsp40) member C11)
- FECH (ferrochelatase)
- GDI1 (GDP dissociation inhibitor 1)
- GSTK1 (glutathione S-transferase kappa 1)
- HSPA9 (heat shock protein family A (Hsp70) member 9)
- IBA57 (iron-sulfur cluster assembly factor IBA57)
- IMMT (inner membrane mitochondrial protein)
- MAPK1 (mitogen-activated protein kinase 1)
- MIA3 (MIA SH3 domain ER export factor 3)
- MTHFD2 (methylenetetrahydrofolate dehydrogenase (NADP+ dependent) 2, methenyltetrahydrofolate cyclohydrolase)
- MTX1 (metaxin 1)
- MTX2 (metaxin 2)
- RDH13 (retinol dehydrogenase 13)
- RMDN1 (regulator of microtubule dynamics 1)
- SAMM50 (SAMM50 sorting and assembly machinery component)
- TUBG1 (tubulin gamma 1)
- TUBGCP2 (tubulin gamma complex component 2)

Link: http://www.ncbi.nlm.nih.gov/gene/440574
